larval abdominal lateral multidendritic neuron
Drosophila melanogaster, Alliance of Genome Resources curated wild-type expression

Any larval lateral multidendritic neuron (FBbt:00002030) that has its soma located in some larval abdominal segment (FBbt:00001747).

Identifier: FBbt:00007501
Parent terms: is a larval lateral multidendritic neuron; is a larval abdominal multidendritic neuron
Child terms with annotated genes: abdominal intersegmental bidendritic neuron isbp (4); larval abdominal lateral multidendritic neuron ldaB (1); larval abdominal lateral multidendritic neuron ldaA (5)

Genes expressed here (1):
- smid (smallminded): (adult stage, in situ reporter) PMID:8788252

Further genes annotated to more specific terms (9):
- nompC (no mechanoreceptor potential C)
- bon (bonus)
- RluA-1 (RluA pseudouridine synthase 1)
- Piezo (piezo)
- Gr66a (Gustatory receptor 66a)
- dimm (dimmed)
- elav (embryonic lethal abnormal vision)
- ppk (pickpocket)
- side-VI (sidestep VI)
